small nuclear ribonucleoprotein complex
Canis lupus familiaris, Gene Ontology annotations

A ribonucleoprotein complex that contains at least one RNA of the small nuclear RNA (snRNA) class and as well as its associated proteins. These are typically named after the snRNA(s) they contain, e.g. U1 snRNP, U4/U6 snRNP, or 7SK snRNP. Many, of these complexes become part of the spliceosome involved in splicing of nuclear mRNAs. Others are involved in regulation of transcription elongation or 3'-end processing of replication-dependent histone pre-mRNAs.

Identifier: GO:0030532
Synonyms: small nuclear ribonucleoprotein; snRNP
Parent terms: is a Sm-like protein family complex; is a nuclear protein-containing complex; is a ribonucleoprotein complex
Child terms with annotated genes: U7 snRNP (3); spliceosomal snRNP complex (156); 7SK snRNP (1)
Aspect: cellular component
Evidence codes: IEA electronic annotation

Genes annotated directly: part of, IEA (9):
SNRPG A0A8I3Q1Q0 SNRNP200 A0A8I3S472 ARFGEF1 SNRPD2 SLU7 LOC111098242 SNRPA1

Further genes annotated to more specific terms (153):
LOC119874741, LOC119869948, SNRPB, LOC119865469, RBMX2, LOC119866471, LOC119865476, SNRPF, LOC119866955, LOC119864807, A0A8I3QC65, LOC119865261, LOC119869450, LOC119868695, LSM7, LOC119864316, PRPF39, Canis lupus familiaris (dog) U4 spliceosomal RNA (ENSCAFG00030015545.1, ENSCAFG00845021102.1), SF3A3, LOC119871384, LOC119872083, LSM5, A0A8I3NSG4, LOC119873806, PRPF4,
LOC119867754, A0A8I3NQD5, Canis lupus familiaris (dog) U4 spliceosomal RNA (ENSCAFG00030010736.1, ENSCAFG00845020531.1), LOC119866952, SNRNP70, LOC119864841, LOC119868680, SF3B2, SART1, LOC119868623, RNPC3, A0A8I3N8H4, LSM6, A0A8I3NQJ9, LOC119869640, Canis lupus familiaris (dog) U4 spliceosomal RNA (ENSCAFG00040024354.1, ENSCAFG00845030732.1), LSM11, A0A8I3MYH2, Canis lupus familiaris (dog) U4 spliceosomal RNA (ENSCAFG00845018348.1), Canis lupus familiaris (dog) U4 spliceosomal RNA (ENSCAFG00040006428.1, ENSCAFG00845001091.1), SNRNP40, LSM3, LOC119867675, PRPF40A, CD2BP2,
LSM8, LOC119873522, ZCRB1, LOC119869661, LOC119866782, LOC119867666, Canis lupus familiaris (dog) U4 spliceosomal RNA (ENSCAFG00845013338.1), SNRPE, PRPF3, SART3, SF3B1, LOC119872764, LOC100684393, TXNL4B, A0A8I3Q5I9, Canis lupus familiaris (dog) U4 spliceosomal RNA (ENSCAFG00040024160.1, ENSCAFG00845020794.1), LOC119865472, LUC7L3, SNRPA, LOC119866954, A0A8I3NW38, LOC119871735, LOC119869445, SNRPC, LSM2,
LOC119872759, HTATSF1, PRPF8, LOC119876667, SNRNP48, SF3B3, A0A8I3NPH2, SF3B5, Canis lupus familiaris (dog) U4 spliceosomal RNA (ENSCAFG00030024910.1, ENSCAFG00040002305.1, ENSCAFG00845028032.1), LOC119871734, LOC119879793, LOC119868696, U2SURP, Canis lupus familiaris (dog) U4 spliceosomal RNA (ENSCAFG00845010241.1), LOC119873150, LOC119867240, LOC119865492, LOC119868701, LOC119864074, LOC119869449, RBM42, LOC119866784, TXNL4A, Canis lupus familiaris (dog) U4 spliceosomal RNA (ENSCAFG00030023841.1, ENSCAFG00845020220.1), Canis lupus familiaris (dog) U4 spliceosomal RNA (ENSCAFG00845028186.1),
Canis lupus familiaris (dog) U2 spliceosomal RNA (ENSCAFG00030024001.1, ENSCAFG00040018030.1, ENSCAFG00845015976.1), MEPCE, Canis lupus familiaris (dog) U4 spliceosomal RNA (ENSCAFG00030010470.1, ENSCAFG00040020387.1, ENSCAFG00845015596.1), LUC7L, PRPF18, LOC119872045, LOC119871727, Canis lupus familiaris (dog) U4 spliceosomal RNA (ENSCAFG00030015098.1, ENSCAFG00030015110.1, ENSCAFG00040009057.1, ENSCAFG00845006766.1), A0A8I3P431, LOC119867677, LOC609886, LOC119881738, LOC119868697, A0A8I3PWT6, LOC119873454, A0A8I3N3I9, A0A8I3MN89, SF3B4, LOC119872439, LOC119873529, LOC119868684, LOC119877638, LOC119864825, LOC119870591, LOC119873509,
TSSC4, Canis lupus familiaris (dog) U4 spliceosomal RNA (ENSCAFG00030017028.1, ENSCAFG00845001016.1), LOC119866469, DDX23, SF3A2, LOC119873535, LOC119874103, A0A8I3P279, LUC7L2, ZMAT2, LOC119869642, LOC119869947, LSM10, LOC119864049, PRPF6, SF3A1, USP39, Canis lupus familiaris (dog) U4 spliceosomal RNA (ENSCAFG00040007190.1, ENSCAFG00845010912.1), LOC119867241, LOC119869641, LOC119871695, PRPF31, EFTUD2, PRPF40B, LOC119870588,
A0A8I3P4C0, LOC119874365, LOC119866009
